Disease: Hyperglycemia, Postprandial
Species: Homo sapiens
Database: DisGeNET, all sources
UMLS: C1855520
Class: Finding

Score 0.3 or more (30):
- INS (insulin)
- INSR (insulin receptor)
- AGER (advanced glycosylation end-product specific receptor)
- CD40 (CD40 molecule)
- COL3A1 (collagen type III alpha 1 chain)
- NQO1 (NAD(P)H quinone dehydrogenase 1)
- FBN1 (fibrillin 1)
- FCGR3B (Fc gamma receptor IIIb)
- GCG (glucagon)
- GCK (glucokinase)
- GPX1 (glutathione peroxidase 1)
- HMGA1 (high mobility group AT-hook 1)
- HSD11B1 (hydroxysteroid 11-beta dehydrogenase 1)
- IL6 (interleukin 6)
- ITGAM (integrin subunit alpha M)
- LEP (leptin)
- LEPR (leptin receptor)
- NFE2L2 (NFE2 like bZIP transcription factor 2)
- NOS3 (nitric oxide synthase 3)
- PRKAR1A (protein kinase cAMP-dependent type I regulatory subunit alpha)
- PRKCB (protein kinase C beta)
- PTGS2 (prostaglandin-endoperoxide synthase 2)
- CCL2 (C-C motif chemokine ligand 2)
- SIM1 (SIM bHLH transcription factor 1)
- SP1 (Sp1 transcription factor)
- HNF1A (HNF1 homeobox A)
- IRS2 (insulin receptor substrate 2)
- CD163 (CD163 molecule)
- ADIPOQ (adiponectin, C1Q and collagen domain containing)
- PRDX4 (peroxiredoxin 4)

Score 0.1 to 0.3 (7):
CACNA1S GABRA3 GYS2 SCN4A KCNE3 SHPK KCNJ18
